Organism: Arabidopsis thaliana
Source: Gene Ontology annotations
Aspect: biological process
Evidence codes: IDA direct assay

Genes annotated directly (2):
- ARGAH1 (arginase): involved in, IDA PMID:32754173
- CINV1 (cytosolic invertase 1): involved in, IDA PMID:32134001

GO term: protein hexamerization
The formation of a protein hexamer, a macromolecular structure consisting of six noncovalently associated identical or nonidentical subunits.
Identifier: GO:0034214
Synonyms: protein hexamer assembly; protein hexamer biosynthesis; protein hexamer biosynthetic process; protein hexamer formation
Parent terms: is a protein complex oligomerization
